Escherichia phage T5: curated Gene Ontology annotations
Source: UniProt-GOA
Evidence codes: EXP inferred from experiment; IDA direct assay; IMP mutant phenotype

host cell plasma membrane (cellular component, GO:0020002)
- llp (Lytic conversion lipoprotein): located in, EXP PMID:8057856

viral capsid (cellular component, GO:0019028)
- D20 (Major capsid protein): part of, IDA PMID:24198424; located in, IDA PMID:20573812

viral capsid, decoration (cellular component, GO:0098021)
- N5 (Decoration protein): part of, IDA PMID:28165000; located in, IDA PMID:16876823

viral replication complex (cellular component, GO:0019034)
- D15 (Flap endonuclease): part of, IMP PMID:6248541

viral scaffold (cellular component, GO:0046806)
- D20: part of, IDA PMID:20573812

virus tail (cellular component, GO:0098015)
- D18-19 (Tape measure protein pb2 precursor): located in, IDA PMID:24198424
- D17 (Straight fiber protein pb4): located in, IDA PMID:24198424
- ORF135 (Tail tube terminator protein p142): located in, IDA PMID:24198424
- N4 (Tail tube protein pb6): located in, IDA PMID:24198424
- D16 (Distal tail protein pb9): part of, IDA PMID:24198424; located in, IDA PMID:24198424
- ORF133 (Baseplate tube protein p140): located in, IDA PMID:24198424
- ORF136 (Tail completion protein p143): located in, IDA PMID:24198424

virus tail, baseplate (cellular component, GO:0098025)
- D16: part of, IDA PMID:24155371

virus tail, fiber (cellular component, GO:0098024)
- ltf (Side tail fiber protein pb1): located in, IDA PMID:24198424
- ORF125 (Collar protein p132): located in, IDA PMID:24198424

3'-5' exonuclease activity (molecular function, GO:0008408)
- T5.122 (DNA polymerase): enables, IDA PMID:15377656

5'-3' DNA exonuclease activity (molecular function, GO:0035312)
- D15: enables, IMP PMID:9874768

5'-3' exonuclease activity (molecular function, GO:0008409)
- D15: enables, IDA PMID:9874768

5'-flap endonuclease activity (molecular function, GO:0017108)
- D15: enables, IDA PMID:10364212; enables, IDA PMID:17559871; enables, IDA PMID:9874768

ATP-dependent activity, acting on DNA (molecular function, GO:0008094)
- D10 (Probable helicase D10): enables, IMP PMID:28009009

DNA exonuclease activity (molecular function, GO:0004529)
- D15: enables, IDA PMID:9380501; enables, IDA PMID:2211703; enables, IDA PMID:10364212

DNA helicase activity (molecular function, GO:0003678)
- obp (Putative replication origin binding protein): enables, IDA PMID:23435232

DNA polymerase activity (molecular function, GO:0034061)
- T5.122: enables, EXP PMID:773933

DNA-directed DNA polymerase activity (molecular function, GO:0003887)
- T5.122: enables, IDA PMID:15377656

dUTP diphosphatase activity (molecular function, GO:0004170)
- DUT (Deoxyuridine 5'-triphosphate nucleotidohydrolase): enables, IDA PMID:381286

deoxynucleoside phosphate kinase activity, ATP as phosphate donor (molecular function, GO:0047507)
- dnk (Deoxynucleoside-5'-monophosphate kinase): enables, IDA PMID:12597877; enables, IDA PMID:14711503; enables, EXP PMID:25696930

dihydrofolate reductase activity (molecular function, GO:0004146)
- frd (Dihydrofolate reductase): enables, IDA PMID:4863042

double-stranded DNA 5'-3' DNA exonuclease activity (molecular function, GO:0051908)
- D15: enables, EXP PMID:9889266; enables, EXP PMID:9380501; enables, EXP PMID:17559871

double-stranded DNA endonuclease activity (molecular function, GO:1990238)
- D15: enables, IDA PMID:904023

endonuclease activity (molecular function, GO:0004519)
- hegD (H-N-H endonuclease F-TflII): enables, IDA PMID:15456135
- ORF142 (Nicking endonuclease): enables, IDA PMID:24198424
- hegC (H-N-H endonuclease F-TflI): enables, IDA PMID:15456135
- hegA (H-N-H endonuclease F-TflIV): enables, IDA PMID:15456135

four-way junction helicase activity (molecular function, GO:0009378)
- D10: enables, IDA PMID:28009009

nuclease activity (molecular function, GO:0004518)
- ORF144 (Terminase, large subunit): enables, IDA PMID:16377618

peptidase activity (molecular function, GO:0008233)
- T5.150 (Prohead protease): enables, IDA PMID:24198424
- lys (L-alanyl-D-glutamate peptidase): enables, IDA PMID:19919545

peptidoglycan muralytic activity (molecular function, GO:0061783)
- D18-19: enables, IDA PMID:18348984

thymidylate synthase activity (molecular function, GO:0004799)
- thy (Probable thymidylate synthase): enables, IDA PMID:3973984

cytoplasmic icosahedral capsid assembly (biological process, GO:0039710)
- ORF141 (Portal protein): involved in, IDA PMID:26616586

late viral transcription (biological process, GO:0019086)
- D15: involved in, IMP PMID:4357874

lipopolysaccharide-mediated virion attachment to host cell (biological process, GO:0039638)
- ltf: involved in, IMP PMID:7045389; involved in, IDA PMID:7045389

negative regulation of receptor-mediated virion attachment to host cell (biological process, GO:1902735)
- llp: involved in, IMP PMID:8057856

receptor-mediated virion attachment to host cell (biological process, GO:0046813)
- oad (Receptor-binding protein pb5): involved in, IDA PMID:12051859

symbiont entry into host (biological process, GO:0044409)
- D18-19: involved in, IDA PMID:18348984

symbiont-mediated evasion of host immune response (biological process, GO:0042783)
- D20: acts upstream of positive effect, IDA PMID:34644530

viral capsid assembly (biological process, GO:0019069)
- T5.148 (Head completion protein): involved in, IDA PMID:24198424

viral release from host cell by cytolysis (biological process, GO:0044659)
- N4: involved in, IMP PMID:6361278
- lys: involved in, IDA PMID:19919545

viral tail assembly (biological process, GO:0098003)
- D18-19: involved in, IDA PMID:18348984
- ORF136: involved in, IDA PMID:24198424
